Organism: Homo sapiens
Source: Harmonizome dataset HuGE Navigator Gene-Phenotype Associations
Set type: phenotype
Association: gene-phenotype associations by automated GWAS curation
Measurement: genetic association by text-mining

Genes (3):
NOS3, PTEN, TP53

Gene set: Prostatic Intraepithelial Neoplasia
A neoplastic proliferation of the epithelial cells that line the acini and the ducts of the prostate gland. The neoplastic epithelial cells are confined within the acini and the ducts and they do not invade the surrounding prostatic stroma. Morphologically, it is classified as low or high grade.. noninvasive prostate duct lesions that affect smaller caliber ducts (Experimental Factor Ontology, EFO_0002621)
